Structure: hyp7 syncytium
Species: Caenorhabditis briggsae
Database: WormBase anatomy annotations
Description: entire syncytium of hyp7
Identifier: WBbt:0005734
Parent terms: is a independent continuant; is a hypodermal cell; is a syncytium

Genes expressed here (1):
- Cbr-catp-1 (Protein CBR-CATP-1): WBPaper00029059
